# Early myoblast, Undefined

Organism: Homo sapiens
Source: CellMarker 2.0
Tissue: Undefined
Condition: normal

Marker genes (2):
- MYF5 (myogenic factor 5): experiment (PMID 32011235)
- PAX7 (paired box 7): experiment (PMID 32011235)

Cell Ontology: CL:0000056
Papers: Transcriptional landscape of myogenesis from human pluripotent stem cells reveals a key role of TWIST1 in maintenance of skeletal muscle progenitors. eLife 2020 (PMID 32011235)
